Disease: Mitochondrial Dystonia
Species: Homo sapiens
Database: Rat Genome Database disease ontology annotations
Identifier: DOID:9003660
Synonyms: maternally-inherited mitochondrial dystonia; mitochondrial DNA-related dystonia; mtDNA-related dystonia
Parent terms: is a dystonia
Evidence codes: IAGP association of genotype and phenotype

Genes annotated directly (1):
- MT-TC (mitochondrially encoded tRNA cysteine): IAGP from ClinVar PMID:17724295
